Reactome 2022
Organism: Homo sapiens
Source: Enrichr
Each entry lists genes taking part in a curated pathway.

RUNX1 Regulates Transcription Of Genes Involved In Differentiation Of Myeloid Cells R-HSA-8939246: CREBBP, LGALS3, CSF2, CBFB, RUNX1, PRKCB, RUNX2
RUNX1 Regulates Transcription Of Genes Involved In Interleukin Signaling R-HSA-8939247: ELOF1, CBFB, RUNX1, LIFR, IL3
RUNX2 Regulates Chondrocyte Maturation R-HSA-8941284: HDAC4, CBFB, IHH, GLI2, RUNX2
RUNX2 Regulates Genes Involved In Cell Migration R-HSA-8941332: MMP13, ITGA5, CBFB, AKT3, AKT1, ITGBL1, AKT2, RUNX2
RUNX3 Regulates Immune Response And Cell Migration R-HSA-8949275: ITGA4, CBFB, CXXC1, RORC, ITGAL, RUNX3
RUNX3 Regulates BCL2L11 (BIM) Transcription R-HSA-8952158: SMAD3, BCL2L11, SMAD4, FOXO3, RUNX3
RUNX3 Regulates CDKN1A Transcription R-HSA-8941855: TGFB1, SMAD3, ZFHX3, SMAD4, CDKN1A, RUNX3, TP53
RUNX3 Regulates WNT Signaling R-HSA-8951430: LEF1, TCF7L2, TCF7L1, CCND1, CTNNB1, MYC, TCF7, RUNX3
RUNX3 Regulates YAP1-mediated Transcription R-HSA-8951671: WWTR1, YAP1, TEAD1, CCN2, TEAD2, RUNX3, TEAD3, TEAD4
Recycling Of eIF2:GDP R-HSA-72731: EIF2B5, EIF2B4, EIF2B3, EIF2B2, EIF2S3, EIF2S2, EIF2B1, EIF2S1
Reelin Signaling Pathway R-HSA-8866376: RELN, DNAAF3, SH3KBP1, FYN, VLDLR
Regulation Of HMOX1 Expression And Activity R-HSA-9707587: BRIP1, HM13, HMOX1, MAFK, NFE2L2
Regulation Of Cytoskeletal Remodeling And Cell Spreading By IPP Complex Components R-HSA-446388: PXDN, TESK1, ACTN1, RSU1, PARVB, LIMS1, PARVA, ARHGEF6
Regulation Of Gene Expression In Early Pancreatic Precursor Cells R-HSA-210747: NR5A2, ONECUT3, PDHX, ONECUT1, FGF10, HNF1B, NKX6-1, PTF1A
Regulation Of Gene Expression In Endocrine-Committed (NEUROG3+) Progenitor Cells R-HSA-210746: INSM1, NKX2-2, PAX4, NEUROG3, NEUROD1
Relaxin Receptors R-HSA-444821: RLN3, RLN2, RXFP1, RXFP2, INSL3, RXFP3, RXFP4, INSL5
Release Of Hh-Np From Secreting Cell R-HSA-5362798: DHH, SHH, SCUBE2, ADAM17, IHH, NOTUM, GPC5, DISP2
Release Of Apoptotic Factors From Mitochondria R-HSA-111457: GSDME, GSDMD, DIABLO, BAX, CYCS, BAK1, SEPTIN4
Reversal Of Alkylation Damage By DNA Dioxygenases R-HSA-73943: ALKBH3, FTO, ALKBH5, ASCC1, ASCC2, ALKBH2, ASCC3
Role Of ABL In ROBO-SLIT Signaling R-HSA-428890: CAP1, TMPRSS4, ABL2, SLIT2, CLASP1, ABL1, CLASP2, ROBO1
SARS-CoV-1 Genome Replication And Transcription R-HSA-9679514: RB1, DDX5, ZCRB1, VHL, HOXC13
SARS-CoV-2 Genome Replication And Transcription R-HSA-9694682: RB1, DDX5, ZCRB1, VHL, HOXC13
SARS-CoV-2 Targets PDZ Proteins In Cell-Cell Junction R-HSA-9705677: CRB3, TJP1, GJA1, PATJ, PALS1
SHC-related Events Triggered By IGF1R R-HSA-2428933: NRAS, SHC1, IGF1, HRAS, IGF2, GRB2, IGF1R, SOS1
SMAC (DIABLO) Binds To IAPs R-HSA-111463: CASP9, DIABLO, APAF1, CASP7, XIAP, CASP3, CYCS
SMAC, XIAP-regulated Apoptotic Response R-HSA-111469: CASP9, DIABLO, APAF1, CASP7, XIAP, CASP3, CYCS, SEPTIN4
SMAD2/3 Phosphorylation Motif Mutants In Cancer R-HSA-3304356: TGFB1, SMAD3, SMAD2, ZFYVE9, TGFBR1, TGFBR2
SOS-mediated Signaling R-HSA-112412: NRAS, IRS1, IRS2, HRAS, GRB2, SOS1
STAT5 Activation R-HSA-9645135: STAT5B, FLT3, FLT3LG, GAB2, PTPN11, GRB2, STAT5A
SUMO Is Proteolytically Processed R-HSA-3065679: SENP5, SUMO2, SUMO1, SENP1, SENP2
SUMO Is Transferred From E1 To E2 (UBE2I, UBC9) R-HSA-3065678: RWDD3, UBE2I, SUMO2, SUMO1, UBA2, SAE1
Scavenging By Class B Receptors R-HSA-3000471: APOA1, SAA2, SSC5D, CD36, SCARB1, APOB
Scavenging By Class F Receptors R-HSA-3000484: HSPH1, HSP90AA1, HYOU1, SCARF1, CALR, APOB
Sema4D Mediated Inhibition Of Cell Attachment And Migration R-HSA-416550: RHOA, RNMT, SEMA4D, RRAS, PLXNB1, RNASE1, RND1, ARHGAP35
Sensing Of DNA Double Strand Breaks R-HSA-5693548: ARTN, KAT5, ATM, MRE11, RAD50, KPNA2
Sensory Perception Of Salty Taste R-HSA-9730628: CALHM1, SCNN1G, CALHM3, SCNN1D, SCNN1B, SCNN1A
Serotonin And Melatonin Biosynthesis R-HSA-209931: TPH2, AANAT, TPH1, DDC, ASMT
Signaling By LRP5 Mutants R-HSA-5339717: KREMEN2, KREMEN1, LRP5, DKK1, DKK2, DKK4
Signaling By MAPK Mutants R-HSA-9652817: DUSP6, DUSP10, MAPK1, DUSP16, DUSP9, DUSP7, DUSP8
Signaling By MST1 R-HSA-8852405: HPN, SPINT2, SPINT1, MST1R, STK4
